# GOBP_CELLULAR_RESPONSE_TO_ESTRADIOL_STIMULUS

Organism: Homo sapiens
Source: MSigDB 2026.2.Hs, GO biological process

cellular response to estradiol stimulus

Members (34):
NCOA3, LCOR, MMP2, KAT5, MYOD1, AIFM1, CFLAR, SSTR2, MYOG, ZNF703, SSTR1, ESR1, PPP1R9B, GPER1, ITGA2, IL10, CRHBP, RAMP3, ESR2, EGFR, MIMS2, SFRP1, KIF18A, CCNA2, POU4F1,
CCDC62, CARTPT, RUVBL2, DDX18, HNRNPD, NRIP1, H2AZ1, POU4F2, SRD5A1

Exact source: GO:0071392
